Organism: Homo sapiens
Source: Human Phenotype Ontology gene annotations

Genes with this phenotype in their diseases (7):
- BEST1 (bestrophin 1): autosomal dominant vitreoretinochoroidopathy (OMIM:193220)
- CRYBB1 (crystallin beta B1): cataract 17 multiple types (OMIM:611544, 8/8)
- FTL (ferritin light chain): hereditary hyperferritinemia with congenital cataracts (OMIM:600886, occasional)
- GJA8 (gap junction protein alpha 8): cataract 1 multiple types (OMIM:116200, 10/10)
- HSF4 (heat shock transcription factor 4): cataract 5 multiple types (OMIM:116800)
- LIM2 (lens intrinsic membrane protein 2): cataract 19 multiple types (OMIM:615277, 5/17)
- VIM (vimentin): cataract 30 (OMIM:116300, 1/1)

Further genes annotated to more specific terms (4):
CRYBB2, MAF, GJA5, CRYGC

Phenotype: Pulverulent cataract
A kind of congenital cataract that is characterized by a hollow sphere of punctate opacities involving the fetal nucleus and that usually occurs bilaterally.
Identifier: HP:0010693
Parent terms: is a Punctate cataract
Child terms with annotated genes: Cortical pulverulent cataract (2); Nuclear pulverulent cataract (4)
